Gene list: SKELETAL DYSPLASIA
Species: Homo sapiens
Database: Enrichr library ClinVar 2025
Set type: genes associated with a disease
Resource: https://www.ncbi.nlm.nih.gov/clinvar/

Genes (10):
- ARID1A (AT-rich interaction domain 1A)
- LRP5 (LDL receptor related protein 5)
- GALNS (galactosamine (N-acetyl)-6-sulfatase)
- CSGALNACT1 (chondroitin sulfate N-acetylgalactosaminyltransferase 1)
- PTH1R (parathyroid hormone 1 receptor)
- TRPV4 (transient receptor potential cation channel subfamily V member 4)
- CHST3 (carbohydrate sulfotransferase 3)
- CACNA1D (calcium voltage-gated channel subunit alpha1 D)
- FGFR3 (fibroblast growth factor receptor 3)
- ACAN (aggrecan)
